Organism: Mus musculus
Source: RegNetwork

Targets (41):
- Cyp11a1 (cytochrome P450, family 11, subfamily a, polypeptide 1)
- Esr2 (estrogen receptor 2 (beta))
- Esrrb (estrogen related receptor, beta)
- Esrrg (estrogen-related receptor gamma)
- Gnrh1 (gonadotropin releasing hormone 1)
- Hnf4a (hepatic nuclear factor 4, alpha)
- Lhb (luteinizing hormone beta)
- Lhx9 (LIM homeobox protein 9)
- Med1 (mediator complex subunit 1)
- Mir383 (microRNA 383)
- Ncoa1 (nuclear receptor coactivator 1)
- Nfya (nuclear transcription factor-Y alpha)
- Nr0b1 (nuclear receptor subfamily 0, group B, member 1)
- Nr0b2 (nuclear receptor subfamily 0, group B, member 2)
- Nr1d1 (nuclear receptor subfamily 1, group D, member 1)
- Nr1d2 (nuclear receptor subfamily 1, group D, member 2)
- Nr1h3 (nuclear receptor subfamily 1, group H, member 3)
- Nr1h4 (nuclear receptor subfamily 1, group H, member 4)
- Nr1i2 (nuclear receptor subfamily 1, group I, member 2)
- Nr1i3 (nuclear receptor subfamily 1, group I, member 3)
- Nr2c2ap (nuclear receptor 2C2-associated protein)
- Nr2e1 (nuclear receptor subfamily 2, group E, member 1)
- Nr2f6 (nuclear receptor subfamily 2, group F, member 6)
- Nr4a1 (nuclear receptor subfamily 4, group A, member 1)
- Nr4a2 (nuclear receptor subfamily 4, group A, member 2)
- Nr5a2 (nuclear receptor subfamily 5, group A, member 2)
- Nrbf2 (nuclear receptor binding factor 2)
- Pitx1 (paired-like homeodomain transcription factor 1)
- Ppard (peroxisome proliferator activator receptor delta)
- Pparg (peroxisome proliferator activated receptor gamma)
- Ppargc1a (peroxisome proliferative activated receptor, gamma, coactivator 1 alpha)
- Rarg (retinoic acid receptor, gamma)
- Rorc (RAR-related orphan receptor gamma)
- Rxra (retinoid X receptor alpha)
- Rxrb (retinoid X receptor beta)
- Sox9 (SRY (sex determining region Y)-box 9)
- Sumo2 (small ubiquitin-like modifier 2)
- Tbx19 (T-box 19)
- Thrb (thyroid hormone receptor beta)
- Ubc (ubiquitin C)
- Vdr (vitamin D (1,25-dihydroxyvitamin D3) receptor)

Regulator: Nr5a1 (nuclear receptor subfamily 5, group A, member 1)
